Relations of Homo sapiens ITIH5 in curated interaction databases, through Pathway Commons

ITIH5 interacts with BAG4 (IntAct/BioGRID) [PMID 25640309]; BRCA1 (BioGRID) [PMID 22990118]; CHEK2 (IntAct/BioGRID) [PMID 25640309]; ESR2 (IntAct/BioGRID) [PMID 25640309]; HMMR (IntAct/BioGRID) [PMID 25640309]; NOTCH2 (IntAct/BioGRID) [PMID 25640309]; PPM1D (IntAct/BioGRID) [PMID 25640309]; RAD51 (IntAct/BioGRID) [PMID 25640309]; RB1CC1 (IntAct/BioGRID) [PMID 25640309]; SQSTM1 (BioGRID) [PMID 30581152]; XRCC3 (IntAct/BioGRID) [PMID 25640309].